CSGALNACT2 (Homo sapiens): relations recorded in curated interaction databases

CSGALNACT2 interacts with ADPGK (IntAct/BioGRID) [PMID 28514442, 33961781]; ARL13B (IntAct/BioGRID) [PMID 32296183]; ASIC5 (BioGRID) [PMID 33961781]; ATF1 (IntAct/BioGRID) [PMID 28514442]; ATP1B4 (IntAct/BioGRID) [PMID 32296183]; B3GALNT1 (BioGRID) [PMID 26186194]; B3GALT5 (BioGRID) [PMID 33961781]; B3GAT3 (IntAct/BioGRID) [PMID 28514442, 33961781]; B3GNT3 (BioGRID) [PMID 26186194]; BCL2L13 (IntAct) [PMID 31515488]; BPNT2 (BioGRID) [PMID 33961781]; BSND (IntAct/BioGRID) [PMID 32296183]; C3orf52 (BioGRID) [PMID 33961781]; CCDC8 (IntAct/BioGRID) [PMID 28514442, 33961781]; CD70 (BioGRID) [PMID 33961781]; CHRNA4 (BioGRID) [PMID 33961781]; CHST5 (BioGRID) [PMID 33961781]; CHSY1 (IntAct/BioGRID) [PMID 28514442, 33961781]; CLASP2 (IntAct/BioGRID) [PMID 28514442, 33961781]; CLDN2 (IntAct/BioGRID) [PMID 32296183]; CLEC12B (BioGRID) [PMID 33961781]; CLEC4F (BioGRID) [PMID 33961781]; COPS9 (BioGRID) [PMID 33961781]; CREB1 (IntAct/BioGRID) [PMID 28514442]; CREB3 (IntAct) [PMID 31515488].
CSGALNACT2 interacts with CREB3L1 (IntAct/BioGRID) [PMID 32296183]; CSGALNACT1 (IntAct/BioGRID) [PMID 26186194, 28514442, 33961781]; CX3CL1 (BioGRID) [PMID 33961781]; CYB5R3 (IntAct/BioGRID) [PMID 32296183]; DPP6 (BioGRID) [PMID 33961781]; EMC2 (BioGRID) [PMID 33961781]; EMC3 (IntAct/BioGRID) [PMID 28514442]; EMC4 (IntAct/BioGRID) [PMID 28514442]; EMC8 (BioGRID) [PMID 33961781]; EXTL2 (IntAct/BioGRID) [PMID 28514442, 33961781]; FCGR2A (IntAct/BioGRID) [PMID 32296183]; FKRP (IntAct/BioGRID) [PMID 28514442, 33961781]; FUT1 (IntAct/BioGRID) [PMID 28514442, 33961781]; FUT8 (IntAct/BioGRID) [PMID 28514442]; GINM1 (IntAct/BioGRID) [PMID 26186194, 28514442, 33961781]; GOLIM4 (IntAct/BioGRID) [PMID 28514442, 33961781]; GOSR1 (IntAct/BioGRID) [PMID 28514442, 33961781]; GOSR2 (IntAct/BioGRID) [PMID 28514442, 33961781]; GPAA1 (BioGRID) [PMID 33961781]; GPR152 (IntAct/BioGRID) [PMID 32296183]; GPRC5B (BioGRID) [PMID 33961781]; HSD17B11 (IntAct/BioGRID) [PMID 32296183]; IPPK (IntAct/BioGRID) [PMID 28514442, 33961781]; IQCB1 (IntAct/BioGRID) [PMID 28514442, 33961781]; KIAA2013 (IntAct/BioGRID) [PMID 28514442, 33961781].
CSGALNACT2 interacts with LMBRD1 (IntAct/BioGRID) [PMID 28514442]; LMNA (BioGRID) [PMID 24623722]; LPAR1 (IntAct/BioGRID) [PMID 26186194, 28514442, 33961781]; LRRC57 (IntAct/BioGRID) [PMID 28514442, 33961781]; MANEA (IntAct/BioGRID) [PMID 28514442, 33961781]; MANEAL (IntAct/BioGRID) [PMID 28514442, 33961781]; MCOLN1 (IntAct/BioGRID) [PMID 28514442, 33961781]; MFSD14B (IntAct/BioGRID) [PMID 32296183]; MGAT4C (IntAct/BioGRID) [PMID 28514442, 33961781]; MPPE1 (IntAct/BioGRID) [PMID 28514442, 33961781]; MUC1 (IntAct/BioGRID) [PMID 32296183]; NADSYN1 (IntAct/BioGRID) [PMID 28514442, 33961781]; NDUFB3 (IntAct/BioGRID) [PMID 28514442]; NDUFB9 (IntAct/BioGRID) [PMID 28514442, 33961781]; NDUFC2 (IntAct/BioGRID) [PMID 28514442]; P2RX4 (IntAct/BioGRID) [PMID 28514442, 33961781]; PIGS (BioGRID) [PMID 33961781]; PLB1 (IntAct/BioGRID) [PMID 28514442, 33961781]; PNLDC1 (IntAct/BioGRID) [PMID 28514442, 33961781]; POGLUT1 (IntAct/BioGRID) [PMID 26186194, 28514442, 33961781]; PRAF2 (IntAct/BioGRID) [PMID 28514442]; PRXL2A (IntAct/BioGRID) [PMID 28514442, 33961781]; RETREG3 (IntAct/BioGRID) [PMID 32296183]; RHOA (BioGRID) [PMID 33961781]; RMDN3 (BioGRID) [PMID 33961781].
CSGALNACT2 interacts with SLC30A1 (IntAct/BioGRID) [PMID 28514442, 33961781]; SLC30A5 (IntAct/BioGRID) [PMID 28514442, 33961781]; SLC30A6 (IntAct/BioGRID) [PMID 28514442, 33961781]; SLC35A5 (IntAct/BioGRID) [PMID 26186194, 28514442, 33961781]; SLC35E3 (IntAct/BioGRID) [PMID 32296183]; SLC8A3 (IntAct/BioGRID) [PMID 26186194, 28514442, 33961781]; SSMEM1 (IntAct/BioGRID) [PMID 32296183]; ST3GAL4 (IntAct/BioGRID) [PMID 26186194, 28514442, 33961781]; STX5 (IntAct/BioGRID) [PMID 28514442, 33961781]; SULF2 (IntAct/BioGRID) [PMID 28514442, 33961781]; SUN1 (IntAct/BioGRID) [PMID 28514442, 33961781]; SUN2 (IntAct/BioGRID) [PMID 28514442, 33961781]; SYNE4 (IntAct/BioGRID) [PMID 25416956, 26186194, 26871637, 28514442, 33961781]; SYT1 (IntAct/BioGRID) [PMID 32296183]; TCTN2 (IntAct/BioGRID) [PMID 28514442, 33961781]; TGOLN2 (BioGRID) [PMID 35696571]; TMEM143 (IntAct/BioGRID) [PMID 32296183]; TMEM214 (IntAct/BioGRID) [PMID 28514442, 33961781]; TMEM52B (IntAct/BioGRID) [PMID 32296183]; TMEM59 (BioGRID) [PMID 33961781]; TMTC4 (IntAct/BioGRID) [PMID 28514442, 33961781]; TMX4 (IntAct/BioGRID) [PMID 28514442, 33961781]; TNFSF18 (BioGRID) [PMID 33961781]; TPST1 (BioGRID) [PMID 33961781]; TPST2 (IntAct/BioGRID) [PMID 28514442, 33961781].
CSGALNACT2 interacts with TRIM59 (IntAct/BioGRID) [PMID 28514442, 33961781]; TSPAN1 (BioGRID) [PMID 33961781]; UBE2I (BioGRID) [PMID 32296183]; UGT8 (IntAct/BioGRID) [PMID 28514442]; UTP15 (IntAct/BioGRID) [PMID 28514442, 33961781].